Organism: Homo sapiens
Source: PathWhiz, Enrichment Map gene sets

Genes (5):
- TYMP (thymidine phosphorylase)
- CDA (cytidine deaminase)
- TYMS (thymidylate synthetase)
- CES1 (carboxylesterase 1)
- SLC28A1 (solute carrier family 28 member 1)

Pathway: Capecitabine Action Pathway
Identifier: PW000256
